# ZNF649 (zinc finger protein 649)

Organism: Homo sapiens
Source: ChEA3 tissue library, fibroblast
Content: genes co-expressed with the factor in samples of this tissue

Co-expressed genes (300):
ZNF589 LIN28B ZFP42 ESRP1 PTMA CHTOP AIF1L PRDM14 USP44 MAL2 CRIPTO SINHCAF VRTN CAMKV MYCN LIN28A CXADR TRIM71 SALL4 L1TD1 SNRPN NKAIN1 SEPHS1 CRIP3 EPB41L4B
ADD2 TUNAR ZNF602P JARID2 F11R KDF1 CECR2 GABRB3 HMGB1P20 TDRP RP11-124L9.2 RP11-90H3.2 SALL2 FAM169A RP11-330M2.4 TTF2 TMEM125 TRIM24 IGF2BP1 PROM1 SYT6 EPCAM CCDC88C FGFR2 POLR3G
LILRA4 KLKB1 CD24 FOXP3 LRRN1 GPATCH4 G2E3 RBM47 RP11-700P18.2 TUBB2B SLC7A3 TC2N RP11-172F4.2 PHC1 CHD7 GLDC COBL SEMA6A STRBP PHF21B KCNQ2 FNBP1L SCG3 TET1 AP1M2
CBX2 DENND1C PRSS45P INPP5F PIM2 CHST4 ACVR2B TERF1 STK26 ZNF44 KLHL23 GRID2 TTC9 VWDE JPH1 CGNL1 N4BP3 VASH2 VANGL2 CRABP1 NR6A1 HOOK1 CNMD WNK3 SORL1
RFXAP RCOR2 AASS NMRK2 CBLC IQGAP2 PROKR1 UNC13A LCK GCNT2 CLDN6 C13orf42 MAP7 P2RY1 TMEM151B RP11-255H23.2 UGT3A2 NASP YBX2 HMGB3 CUX2 CALB1 BEND4 FGFBP3 RCC2
HTR7 POU2F1 TSTD1 RASL11B NLN TAFA4 PSIP1 CLDN7 HCN4 HSD11B2 NKX1-2 SLC16A9 ROS1 FABP6 PTPRZ1 EPHA1 ENTREP1 PRKCQ APELA GPR19 SBK1 HLA-DPB2 CACNA1B AC104306.1 ARID3B
KDM6A BNIP3P9 TENT5B PNMA3 RP11-552F3.12 EPHX3 FHDC1 ZIC2 ADGRV1 ZIC3 ZNF253 GRIK5 PLCH1 GRK3 XKR7 PLA2G3 RPL5P5 KCNK5 FHIP1A PDZD4 IL17RD CDH3 RP11-425L10.1 FRAT2 RBPMS2
JADE1 RIMS4 NANOG NELL2 CNTNAP2 AC018641.7 PCDH1 KDM1A IGDCC3 DAZL RP11-65E22.2 IGSF21 AFDN CDH1 KIF21B IGF2BP3 RP5-862P8.2 CKS1BP3 TOMM40 WNK2 ZSCAN10 CCNB1IP1 FZD3 DGKK SPINT1
PLEKHG4B CRMP1 MEX3A CEBPZ FUBP1 SMARCC1 GSTM5 CACNA2D2 GLT1D1 RIMS3 NLGN4X WBP11P1 PRSS8 RPS19P3 EPB41 TMEM156 RP11-78F17.3 NUDT10 CTBP2 MAT1A GPRIN2 PAK1 RAB25 CACNG5 GALNT17
JMJD1C TBX22 PDE7A UGP2 PREX2 GRIP1 SET CKMT1A HMGB1P5 PPP1R16B NMU KNOP1 WSCD1 SALL3 ZNF423 PROKR2 DUSP16 PRKX CGN SYT2 DSG2 PALD1 RAB11FIP4 TNFRSF8 JPH3
PROK2 RP11-547M24.1 ZNF525 VN1R51P GINS1 OTX2 ALPL ADNP2 HSP90AB1 ZNF462 DNMT3B ZNF204P TJP3 KDR MBTD1 IGSF9B PAICS ACTN3 GRB7 LINGO1 TCF15 LRBA LARGE2 HSD17B4 ST6GAL1
IGLON5 GLS2 CDX4 PLP1 GABRQ BEND3 FGF19 SEPTIN3 GABRP MDN1 SLC16A1 E2F5 HSPD1 ZDHHC22 FAR2P2 ZNF732 GULP1 SPTBN2 SMPDL3B PNLIPRP2 PHC1P1 LAPTM4B LSR ST6GALNAC3 FXYD6
